regulation of protein catabolic process
Homo sapiens, Gene Ontology annotations

Any process that modulates the frequency, rate or extent of the chemical reactions and pathways resulting in the breakdown of a protein by the destruction of the native, active configuration, with or without the hydrolysis of peptide bonds.

Identifier: GO:0042176
Synonyms: regulation of cellular protein breakdown; regulation of cellular protein catabolic process; regulation of cellular protein catabolism; regulation of cellular protein degradation; regulation of protein breakdown; regulation of protein catabolism
Parent terms: is a regulation of catabolic process; is a regulation of protein metabolic process
Regulates: regulates protein catabolic process
Child terms with annotated genes: regulation of low-density lipoprotein particle receptor catabolic process (7); negative regulation of protein catabolic process (124); positive regulation of protein catabolic process (220); regulation of membrane protein ectodomain proteolysis (25); regulation of elastin catabolic process (2); regulation of proteasomal protein catabolic process (220); regulation of protein catabolic process at presynapse, modulating synaptic transmission (1); regulation of protein catabolic process at postsynapse, modulating synaptic transmission (4); regulation of protein catabolic process in the vacuole (14); regulation of chaperone-mediated autophagy (8); regulation of ubiquitin-dependent protein catabolic process (164)
Aspect: biological process
Further genes annotated only to more specific terms: 382
Evidence codes: IDA direct assay; IEA electronic annotation; IMP mutant phenotype; ISS sequence or structural similarity; TAS traceable author statement

Genes annotated directly (13):
- CENATAC (centrosomal AT-AC splicing factor): involved in, IMP PMID:31722219
- CHEK2 (checkpoint kinase 2): involved in, IMP PMID:17101782
- CHMP6 (charged multivesicular body protein 6): involved in, IMP (has input SLC40A1) PMID:18606141
- FAF1 (Fas associated factor 1): involved in, IMP PMID:15743842
- FURIN (furin, paired basic amino acid cleaving enzyme): involved in, IMP PMID:15899807
- HGS (hepatocyte growth factor-regulated tyrosine kinase substrate): involved in, TAS PMID:15611048
- MDM2 (MDM2 proto-oncogene): involved in, IDA PMID:9153395
- ODC1 (ornithine decarboxylase 1): involved in, ISS; IEA
- SACK1D (scaffolding CK1 anchoring protein D): involved in, IDA PMID:24344117
- SNF8 (SNF8 subunit of ESCRT-II): involved in, IMP (has input EGFR; has input EGF) PMID:17714434
- TMEM9 (transmembrane protein 9): involved in, ISS; IEA
- WDR91 (WD repeat domain 91): involved in, IMP PMID:27126989
- ZDHHC2 (zDHHC palmitoyltransferase 2): involved in, IMP PMID:18508921

Genes annotated directly: involved in, IEA (10):
- GBA1 (glucosylceramidase beta 1)
- CSNK2A1 (casein kinase 2 alpha 1)
- NEDD4 (NEDD4 E3 ubiquitin protein ligase)
- PSMD2 (proteasome 26S subunit ubiquitin receptor, non-ATPase 2)
- PSMD3 (proteasome 26S subunit, non-ATPase 3)
- PSMD1 (proteasome 26S subunit, non-ATPase 1)
- CSNK2A2 (casein kinase 2 alpha 2)
- ZNF268 (zinc finger protein 268)
- CSNK2A3 (casein kinase 2 alpha 3)
- VPS35 (VPS35 retromer complex component)
